Gene list: Progenitor cell:Prostate
Species: Homo sapiens
Database: Enrichr library CellMarker Augmented 2021
Set type: marker genes of a cell type
Resource: http://biocc.hrbmu.edu.cn/CellMarker/

Genes (104):
- ABCG2 (ATP binding cassette subfamily G member 2 (JR blood group))
- ADGRF4 (adhesion G protein-coupled receptor F4)
- AGR2 (anterior gradient 2, protein disulphide isomerase family member)
- ALDH3A1 (aldehyde dehydrogenase 3 family member A1)
- AP1M2 (adaptor related protein complex 1 subunit mu 2)
- ARHGEF16 (Rho guanine nucleotide exchange factor 16)
- ARHGEF35 (Rho guanine nucleotide exchange factor 35)
- B3GNT3 (UDP-GlcNAc:betaGal beta-1,3-N-acetylglucosaminyltransferase 3)
- BTC (betacellulin)
- C11orf52 (chromosome 11 open reading frame 52)
- C19orf33 (chromosome 19 open reading frame 33)
- C1orf116 (chromosome 1 open reading frame 116)
- CASP3 (caspase 3)
- CBLC (Cbl proto-oncogene C)
- CDC50B (cell division cycle 50 P4-ATPase accessory subunit B)
- CDH1 (cadherin 1)
- CDS1 (CDP-diacylglycerol synthase 1)
- CLCA2 (chloride channel accessory 2)
- CLDN1 (claudin 1)
- CLDN4 (claudin 4)
- CLDN7 (claudin 7)
- COL17A1 (collagen type XVII alpha 1 chain)
- DSG2 (desmoglein 2)
- DSP (desmoplakin)
- EHF (ETS homologous factor)
- ELF3 (E74 like ETS transcription factor 3)
- EPCAM (epithelial cell adhesion molecule)
- EPS8L2 (EPS8 signaling adaptor L2)
- ESRP1 (epithelial splicing regulatory protein 1)
- FERMT1 (FERM domain containing kindlin 1)
- FGFBP1 (fibroblast growth factor binding protein 1)
- FOXQ1 (forkhead box Q1)
- FTLP14 (ferritin light chain pseudogene 14)
- FXYD3 (FXYD domain containing ion transport regulator 3)
- GJB2 (gap junction protein beta 2)
- GJB3 (gap junction protein beta 3)
- GJB4 (gap junction protein beta 4)
- GJB5 (gap junction protein beta 5)
- GPR39 (G protein-coupled receptor 39)
- GPR87 (G protein-coupled receptor 87)
- GRB7 (growth factor receptor bound protein 7)
- GRHL3 (grainyhead like transcription factor 3)
- IL20RA (interleukin 20 receptor subunit alpha)
- IL22RA1 (interleukin 22 receptor subunit alpha 1)
- IRF6 (interferon regulatory factor 6)
- ITGA2 (integrin subunit alpha 2)
- ITGB4 (integrin subunit beta 4)
- ITGB6 (integrin subunit beta 6)
- KDF1 (keratinocyte differentiation factor 1)
- KLF5 (KLF transcription factor 5)
- KRT13 (keratin 13)
- KRT15 (keratin 15)
- KRT16 (keratin 16)
- KRT17 (keratin 17)
- KRT18 (keratin 18)
- KRT19 (keratin 19)
- KRT5 (keratin 5)
- KRT6A (keratin 6A)
- KRT6B (keratin 6B)
- KRT7 (keratin 7)
- KRT8 (keratin 8)
- LAD1 (ladinin 1)
- LAMA3 (laminin subunit alpha 3)
- LAMB3 (laminin subunit beta 3)
- LAMC2 (laminin subunit gamma 2)
- LY6D (lymphocyte antigen 6 family member D)
- MAL2 (mal, T cell differentiation protein 2)
- MALL (mal, T cell differentiation protein like)
- MISP (mitotic spindle positioning)
- MST1R (macrophage stimulating 1 receptor)
- MYO5B (myosin VB)
- OVOL1 (ovo like transcriptional repressor 1)
- OVOL2 (ovo like zinc finger 2)
- PERP (p53 apoptosis effector related to PMP22)
- PKP3 (plakophilin 3)
- PLEK2 (pleckstrin 2)
- PRR15 (proline rich 15)
- PRSS22 (serine protease 22)
- PRSS8 (serine protease 8)
- RAB25 (RAB25, member RAS oncogene family)
- RHOD (ras homolog family member D)
- RIPK4 (receptor interacting serine/threonine kinase 4)
- S100A14 (S100 calcium binding protein A14)
- S100A16 (S100 calcium binding protein A16)
- S100A2 (S100 calcium binding protein A2)
- SACK1B (scaffolding CK1 anchoring protein B)
- SCEL (sciellin)
- SCNN1A (sodium channel epithelial 1 subunit alpha)
- SDC1 (syndecan 1)
- SDC4 (syndecan 4)
- SDR16C5 (short chain dehydrogenase/reductase family 16C member 5)
- SERPINB3 (serpin family B member 3)
- SERPINB5 (serpin family B member 5)
- SFN (stratifin)
- SLC44A3 (solute carrier family 44 member 3)
- SOWAHB (sosondowah ankyrin repeat domain family member B)
- SP6 (Sp6 transcription factor)
- SYT8 (synaptotagmin 8)
- TACSTD2 (tumor associated calcium signal transducer 2)
- TMEM125 (transmembrane protein 125)
- TRIM29 (tripartite motif containing 29)
- TSPAN1 (tetraspanin 1)
- UGT1A6 (UDP glucuronosyltransferase family 1 member A6)
- VGLL1 (vestigial like family member 1)
